Organism: Xenopus tropicalis
Source: Gene Ontology annotations
Aspect: biological process
Evidence codes: IBA biological aspect of ancestor

Genes annotated directly: involved in, IBA (5):
grin2d, grin2a, grin2b, npff, grin2c

Further genes annotated to more specific terms (1):
- begain (brain enriched guanylate kinase associated)

GO term: excitatory postsynaptic potential
A process that leads to a temporary increase in postsynaptic potential due to the flow of positively charged ions into the postsynaptic cell. The flow of ions that causes an EPSP is an excitatory postsynaptic current (EPSC) and makes it easier for the neuron to fire an action potential.
Identifier: GO:0060079
Synonyms: regulation of excitatory post-synaptic membrane potential
Parent terms: is a regulation of postsynaptic membrane potential; part of chemical synaptic transmission, postsynaptic
Child terms with annotated genes: evoked excitatory postsynaptic potential (1)
